# positive regulation of intracellular cholesterol transport (GO:0032385)

Organism: Sus scrofa
Source: miEAA, GO Annotations indirect mature

microRNAs (1):
ssc-miR-130b-3p
